sphingomyelin catabolic process
Sus scrofa, Gene Ontology annotations

The chemical reactions and pathways resulting in the breakdown of sphingomyelin, N-acyl-4-sphingenyl-1-O-phosphorylcholine.

Identifier: GO:0006685
Synonyms: sphingomyelin breakdown; sphingomyelin catabolism; sphingomyelin degradation
Parent terms: is a sphingomyelin metabolic process; is a phospholipid catabolic process; is a sphingolipid catabolic process
Aspect: biological process
Evidence codes: IBA biological aspect of ancestor; IEA electronic annotation

Genes annotated directly (1):
- SMPD1 (sphingomyelin phosphodiesterase 1): involved in, IEA; IBA

Genes annotated directly: involved in, IEA (6):
ASAH1, SMPD2, SMPD3, SMPD5, SMPDL3A, SMPDL3B
